trioxide
Homo sapiens, Harmonizome dataset GeneRIF Biological Term Annotations

Set type: biological term
Association: gene-biological term associations from literature-supported statements describing functions of genes
Measurement: association by literature curation

Genes (49):
- SMAD3 (SMAD family member 3)
- ABCB1 (ATP binding cassette subfamily B member 1)
- BCL2L1 (BCL2 like 1)
- BBC3 (BCL2 binding component 3)
- XIAP (X-linked inhibitor of apoptosis)
- MAPK14 (mitogen-activated protein kinase 14)
- SKIL (SKI like proto-oncogene)
- KRT13 (keratin 13)
- PTEN (phosphatase and tensin homolog)
- TP53I11 (tumor protein p53 inducible protein 11)
- LAT2 (linker for activation of T cells family member 2)
- AQP9 (aquaporin 9)
- TOP1 (DNA topoisomerase I)
- SOCS1 (suppressor of cytokine signaling 1)
- RAC1 (Rac family small GTPase 1)
- NPM1 (nucleophosmin 1)
- PSMD10 (proteasome 26S subunit, non-ATPase 10)
- BCL2 (BCL2 apoptosis regulator)
- BCL2L11 (BCL2 like 11)
- MAP2K1 (mitogen-activated protein kinase kinase 1)
- MIR376A1 (microRNA 376a-1)
- ABCC2 (ATP binding cassette subfamily C member 2)
- STAT5B (signal transducer and activator of transcription 5B)
- RARA (retinoic acid receptor alpha)
- BMF (Bcl2 modifying factor)
- MYC (MYC proto-oncogene, bHLH transcription factor)
- MAPK1 (mitogen-activated protein kinase 1)
- BAX (BCL2 associated X, apoptosis regulator)
- MTOR (mechanistic target of rapamycin kinase)
- BIRC5 (baculoviral IAP repeat containing 5)
- MAP3K5 (mitogen-activated protein kinase kinase kinase 5)
- BIRC7 (baculoviral IAP repeat containing 7)
- NOTCH1 (notch receptor 1)
- PPP2CA (protein phosphatase 2 catalytic subunit alpha)
- HDAC6 (histone deacetylase 6)
- MMP9 (matrix metallopeptidase 9)
- LGALS3 (galectin 3)
- NFE2L2 (NFE2 like bZIP transcription factor 2)
- CDKN1B (cyclin dependent kinase inhibitor 1B)
- CASP10 (caspase 10)
- BIRC3 (baculoviral IAP repeat containing 3)
- VEGFA (vascular endothelial growth factor A)
- CDKN1A (cyclin dependent kinase inhibitor 1A)
- MIR21 (microRNA 21)
- TP73 (tumor protein p73)
- ID2 (inhibitor of DNA binding 2)
- MMP2 (matrix metallopeptidase 2)
- MIR491 (microRNA 491)
- ABCC1 (ATP binding cassette subfamily C member 1 (ABCC1 blood group))
